TOTAL INTRACRANIAL VOLUME
Homo sapiens, Enrichr library GWAS Catalog 2025

Set type: genes mapped to variants associated with a trait
Resource: https://www.ebi.ac.uk/gwas

Genes (10):
ANAPC7, APOL3, DOCK4, ENDOV, ERBB4, IFT81, LINGO2, MECOM, MEOX2, SDAD1
